microRNA set: glomerular mesangial cell development (GO:0072144)
Species: Rattus norvegicus
Database: miEAA, GO Annotations indirect mature

microRNAs (2):
rno-miR-34a-3p, rno-miR-34a-5p
